Organism: Homo sapiens
Source: singleCellBase
Tissue: Kidney

Markers, PMID 30789893 (4):
MAFB WT1 OLFM3 FOXC2

Cell type: S-shaped body, proximal segment (podocyte precursor cells), Kidney
Papers: Single-cell transcriptomics reveals gene expression dynamics of Human fetal kidney development
